Set: sympathetic ganglion
Species: Homo sapiens
Database: Harmonizome dataset TISSUES Text-mining Tissue Protein Expression Evidence Scores
Description: Any of the aggregations of cell bodies of primarily adrenergic neurons of the sympathetic nervous system, including the ganglia of the sympathetic trunks, the intermediate ganglia, the prevertebral ganglia, and some ganglionic cells in the autonomic plexuses. (BRENDA Tissue and Enzyme Source Ontology, BTO_0001333)
Set type: tissue
Association: protein-tissue associations from automated text-mining of biomedical literature
Measurement: association by text-mining

Genes (299):
NGF, TH, NPY, DBH, TAC1, VIP, GPC3, CHAT, ACHE, GAL, CALCA, CHRNA4, NPS, KCNQ2, PNMT, BCHE, STMN2, SST, SLC6A2, PLPP6, KCNQ3, GLTP, CNTF, PCDHA7, SCN9A,
CA5B, ADCYAP1, SYP, P2RX3, SLC18A3, PDYN, KNG1, AANAT, NTS, MARCHF7, ARTN, P2RX2, REEP2, GAP43, SCGN, TTLL7, PHOX2A, NTF3, GDNF, ATP6V1F, VAPA, PPY, GRM2, TACR1, UNC13A,
KCNK4, DRGX, CALM2, CALM3, CALM1, SCG2, DDC, ASCL1, SUCLG2, NRTN, DECR1, HTR3A, NGFR, CNRIP1, CACNA1B, ATF3, HAND2, ADRB1, MYCN, MOB4, SLC18A2, STRN4, TRAPPC9, GRM4, GNB5,
BDNF, SPATS2L, HOMER2, PEG10, TUBA1A, FOS, MYO5A, RIMS1, MRGPRX1, KCNB2, PENK, GNAQ, PSD, PCGF1, NAALADL1, CALB1, SCAMP2, CCK, GRM1, SYBU, NAPA, MBOAT7, CNR1, CAMK2N2, CALB2,
MTX3, DRG2, TRPC7, SLC30A7, DAG1, KCNK10, PNOC, PHOX2B, CBS, SV2A, HOMER1, SOX10, REEP1, NOL3, NTF4, SYN1, FFAR3, SNPH, DLGAP1, KIF5B, GNAT1, PLXNA1, SEMA6B, RET, SCN8A,
IFT122, RESP18, SYT1, AKAP7, JUN, KIFAP3, GCG, GDF5, ENO2, SV2C, SATB2, ADRA2C, ODF2, GNAT2, HBG2, MTX2, KCNK2, EHMT1, UBQLN1, SCN3A, ELP1, RPIA, MYO1B, ADCY2, COMT,
ELAVL3, KCNJ5, PTGDS, MYLK, TEN1, GABBR1, MAP2, TRIM15, TRIM10, MGAM, PAM16, GNAZ, SERPINB8, INSRR, SRRM1, GRM7, IL1RAP, CARTPT, GRIA4, HTR3B, SLC4A8, MTX1, TRIM26, STRN, GRM5,
PAM, NT5E, BNIP2, TTL, BSN, HTR5A, DNM2, DMD, POMC, SNAPIN, TPTE, OPRL1, SDHD, GNAS, SEMA3A, RACGAP1, INTU, SV2B, PLXNA4, GRM6, AGPS, TRH, ASMT, KCNK18, CHGA,
ITCH, CD6, PSMA2, KIF1A, NCK1, MAOA, SERPINA4, PLCB4, KCNE1, ISL1, YJU2B, SLC7A4, SHANK2, ALB, ADRA1B, SDHB, GNRH1, BANF1, COLEC12, NRG1, MAOB, SYT7, CHGB, SLC30A3, ADA,
NDUFB11, PGRMC2, VIPR2, GAST, GNA15, REXO2, HCRT, PTPRG, B3GAT1, SRGN, TMEM132D, RGMB, NOTUM, STX8, TIPARP, GNA11, GGN, CADM1, TRIM47, GALP, SPON1, CAV2, MN1, MAPK8, ART3,
TRPM8, ANKRD1, ITPR3, BORA, SHANK3, NCBP1, EDA, GPR148, NPPA, SYT2, PDE9A, BIRC2, PZP, PPT1, NSF, DNMT3L, EEF2, TNS1, TNXA, TNXB, ACE2, KRT86, DCPS, CAMK2G, LSS,
WRN, KCNK9, BTNL2, TSPO, LAD1, LGALS4, LHX3, NELFCD, GSTA2, GSTA1, XIAP, UBA52, WDFY2, MARS1, PRSS21, NOS3, FKBP4, GRIA1, EIF4G2, HNRNPDL, COLQ, TMEM245, KCNQ5, VEZF1
